Organism: Homo sapiens
Source: Gene Ontology annotations
Aspect: cellular component
Evidence codes: IBA biological aspect of ancestor; IDA direct assay; NAS non-traceable author statement

Genes annotated directly (4):
- BAZ1A (bromodomain adjacent to zinc finger domain 1A): part of, IDA PMID:10880450; NAS PMID:10880450; IBA
- CHRAC1 (chromatin accessibility complex subunit 1): part of, NAS PMID:10880450; IBA
- POLE3 (DNA polymerase epsilon 3, accessory subunit): part of, NAS PMID:10880450; IBA
- SMARCA5 (SNF2 related chromatin remodeling ATPase 5): part of, NAS PMID:10880450

GO term: CHRAC
An ISWI complex that contains an ATPase subunit of the ISWI family (SNF2H in mammals, Isw2 in S. cerevisiae), an ACF1 homolog, and additional small histone fold subunits (generally two of these, but Xenopus has only one and some additional non-conserved subunits). CHRAC plays roles in the regulation of RNA polymerase II transcription and in DNA replication and repair.
Identifier: GO:0008623
Synonyms: chromatin accessibility complex
Parent terms: is a ISWI-type complex
